microRNA set: ATP2B1
Species: Homo sapiens
Database: miEAA, miRTarBase mature

microRNAs (41):
- hsa-let-7a-5p
- hsa-miR-106b-5p
- hsa-miR-1297
- hsa-miR-142-3p
- hsa-miR-150-5p
- hsa-miR-17-5p
- hsa-miR-181a-5p
- hsa-miR-181b-5p
- hsa-miR-181c-5p
- hsa-miR-181d-5p
- hsa-miR-204-5p
- hsa-miR-20a-5p
- hsa-miR-20b-5p
- hsa-miR-2116-3p
- hsa-miR-2276-5p
- hsa-miR-26a-5p
- hsa-miR-26b-5p
- hsa-miR-3183
- hsa-miR-3606-3p
- hsa-miR-4282
- hsa-miR-4465
- hsa-miR-4469
- hsa-miR-4713-5p
- hsa-miR-4723-3p
- hsa-miR-483-3p
- hsa-miR-498-5p
- hsa-miR-513a-3p
- hsa-miR-513c-3p
- hsa-miR-519d-3p
- hsa-miR-532-3p
- hsa-miR-5697
- hsa-miR-615-3p
- hsa-miR-642a-5p
- hsa-miR-6749-3p
- hsa-miR-6769b-3p
- hsa-miR-6817-3p
- hsa-miR-6845-3p
- hsa-miR-6873-3p
- hsa-miR-6892-3p
- hsa-miR-7110-3p
- hsa-miR-93-5p
